# KIAA1109

Organism: Homo sapiens
Source: miEAA, NPInter mature

microRNAs (112):
hsa-miR-495-3p hsa-miR-448 hsa-miR-552-3p hsa-miR-568 hsa-miR-216a-3p hsa-miR-21-3p hsa-miR-1324 hsa-miR-17-3p hsa-miR-27b-3p hsa-miR-944 hsa-miR-299-3p hsa-miR-498-5p hsa-miR-1252-5p hsa-miR-331-3p hsa-miR-590-3p hsa-miR-107 hsa-miR-103a-2-5p hsa-miR-145-3p hsa-miR-195-3p hsa-miR-26b-3p hsa-miR-633 hsa-miR-137-3p hsa-miR-656-3p hsa-miR-520d-3p hsa-miR-4328
hsa-miR-508-3p hsa-miR-1286 hsa-miR-1284 hsa-miR-507 hsa-miR-323b-3p hsa-miR-497-3p hsa-miR-186-3p hsa-miR-934 hsa-miR-205-3p hsa-miR-340-3p hsa-miR-16-2-3p hsa-miR-544a hsa-miR-410-3p hsa-miR-126-3p hsa-miR-1283 hsa-miR-222-3p hsa-miR-4274 hsa-miR-140-3p hsa-miR-338-3p hsa-miR-335-3p hsa-miR-513a-3p hsa-miR-873-5p hsa-miR-641 hsa-miR-27a-3p hsa-miR-323a-3p
hsa-miR-128-3p hsa-miR-369-3p hsa-miR-499a-3p hsa-miR-9-3p hsa-miR-3074-3p hsa-miR-4282 hsa-miR-3148 hsa-miR-92b-3p hsa-miR-32-3p hsa-miR-4307 hsa-miR-2278 hsa-miR-3145-3p hsa-miR-1184 hsa-miR-363-3p hsa-miR-367-3p hsa-miR-381-3p hsa-miR-557 hsa-miR-2054 hsa-miR-100-5p hsa-miR-23a-3p hsa-miR-101-3p hsa-miR-219a-2-3p hsa-miR-1537-3p hsa-miR-449c-3p hsa-miR-615-3p
hsa-miR-3166 hsa-miR-202-3p hsa-miR-627-5p hsa-miR-2115-3p hsa-miR-514b-3p hsa-miR-100-3p hsa-miR-509-3p hsa-miR-92a-1-5p hsa-miR-524-3p hsa-miR-935 hsa-miR-23b-3p hsa-miR-3163 hsa-miR-4275 hsa-miR-144-3p hsa-miR-509-3-5p hsa-miR-493-3p hsa-miR-374b-3p hsa-miR-29b-1-5p hsa-miR-300 hsa-miR-302c-3p hsa-miR-15b-3p hsa-miR-513c-5p hsa-miR-582-3p hsa-miR-26a-2-3p hsa-miR-1244
hsa-miR-130a-3p hsa-miR-3133 hsa-miR-513b-5p hsa-miR-888-3p hsa-miR-374a-3p hsa-miR-34b-3p hsa-miR-154-3p hsa-miR-1205 hsa-miR-221-3p hsa-miR-1264 hsa-miR-25-3p hsa-miR-3681-3p
